PSG9
Homo sapiens, Harmonizome dataset Pathway Commons Protein-Protein Interactions

pregnancy specific beta-1-glycoprotein 9. The protein encoded by this gene is a member of the pregnancy-specific glycoprotein (PSG) family. This protein family and the closely related carcinoembryonic antigen cell adhesion molecule (CEACAM) gene family are both members of the immunoglobulin superfamily, and are organized as a large gene cluster. This protein is thought to inhibit platelet-fibrinogen interactions. Several studies suggest that reduced serum concentrations of PSGs are associated with fetal growth restrictions, while up-regulation of this gene has been observed in colorectal cancers. Several pseudogenes of this gene are found on chromosome 19. Alternative splicing results in multiple transcript variants that encode multiple protein isoforms. [provided by RefSeq, Sep 2014] (NCBI Entrez Gene Database, 5678)

Link: http://www.ncbi.nlm.nih.gov/gene/5678
Set type: interacting protein
Association: protein-protein associations from low-throughput or high-throughput protein-protein interaction data
Measurement: association by data aggregation

Genes (6):
EEF1A1, LRIF1, SMAD2, SMAD4, PTPN12, RIF1
